# negative regulation of endothelial cell migration

Organism: Homo sapiens
Source: Gene Ontology annotations
Aspect: biological process
Evidence codes: IDA direct assay; IEA electronic annotation; IGI genetic interaction; IMP mutant phenotype; ISS sequence or structural similarity

Any process that decreases the rate, frequency, or extent of the orderly movement of an endothelial cell into the extracellular matrix to form an endothelium.

Genes annotated directly (22):
- KRIT1 (KRIT1 ankyrin repeat containing): involved in, IMP PMID:20616044
- DAB2IP (DAB2 interacting protein): involved in, IMP PMID:19033661; IEA
- ADGRB1 (adhesion G protein-coupled receptor B1): involved in, IDA PMID:15782143; IDA PMID:19176395
- SP100 (SP100 nuclear body protein): involved in, IMP PMID:15592518; IEA
- GDF2 (growth differentiation factor 2): involved in, IDA PMID:17068149
- NR2F2 (nuclear receptor subfamily 2 group F member 2): acts upstream of, IMP PMID:19210544
- DNAJA4 (DnaJ heat shock protein family (Hsp40) member A4): involved in, IMP PMID:23142051
- PTPRM (protein tyrosine phosphatase receptor type M): involved in, IMP PMID:18566238
- STC1 (stanniocalcin 1): involved in, IDA PMID:14500721
- ADAMTS9 (ADAM metallopeptidase with thrombospondin type 1 motif 9): involved in, ISS (occurs in brain microvascular endothelial cell)
- THBS1 (thrombospondin 1): involved in, IDA PMID:18555217
- MIR21 (microRNA 21): involved in, IDA PMID:21347332
- ACVRL1 (activin A receptor like type 1): involved in, IDA PMID:17068149
- BMP10 (bone morphogenetic protein 10): involved in, IDA PMID:17068149
- DCN (decorin): acts upstream of or within, IDA PMID:23798385
- SYNJ2BP (synaptojanin 2 binding protein): involved in, IMP PMID:24025447
- DLL4 (delta like canonical Notch ligand 4): involved in, IMP PMID:20616313
- APOE (apolipoprotein E): involved in, IMP PMID:23142051
- MIR503 (microRNA 503): involved in, IDA (occurs in vein endothelial cell) PMID:21220732
- SVBP (small vasohibin binding protein): acts upstream of or within, IGI with VASH1 PMID:20736312
- APOH (apolipoprotein H): involved in, IDA PMID:17872974
- SLIT2 (slit guidance ligand 2): involved in, IDA PMID:18345009

Genes annotated directly: involved in, IEA (4):
- HMGB1P1 (high mobility group box 1 pseudogene 1)
- HMGB1 (high mobility group box 1)
- SERPINF1 (serpin family F member 1)
- PATZ1 (POZ/BTB and AT hook containing zinc finger 1)

Further genes annotated to more specific terms (75):
MIR92A1 MIR129-1 ATP2B4 CARD10 VASH1 MIR29C GADD45A MIR495 FGF2 MIR199A1 MIRLET7A1 MIR206 MIR133B ANGPT4 NOTCH1 MIR497 MECP2 MIR2355 MIR320A TBXA2R MIR494 MIR200C MIR137 MIR101-1 MIR221
MIRLET7B HDAC5 MIR20A MIR640 ANGPT2 MIR196A1 TGFB1 MIR204 MAP2K5 PDCD10 MIR329-1 MIR492 MIR424 MIR885 RHOA MIR22 MIR483 MIR26A1 MIR15B JUP MIR193A MEF2C SPRED1 MIR10A MIR149
MIR505 MIR200B MEOX2 KLF4 MIR152 ITGB1BP1 MIR146A MIR410 MIR132 PPARG TNF MMRN2 MIR15A MIR19B1 MIR361 AGTR2 STARD13 MIR205 MIR24-1 RGCC MIR16-1 CXCL13 HRG CSNK2B MIR212

Identifier: GO:0010596
Parent terms: is a regulation of endothelial cell migration; is a negative regulation of cell migration
Regulates: negatively regulates endothelial cell migration
Child terms with annotated genes: negative regulation of blood vessel endothelial cell migration (81); negative regulation of endothelial cell chemotaxis (7)
